Organism: Caenorhabditis elegans
Source: Gene Ontology annotations
Aspect: cellular component
Evidence codes: IDA direct assay; IEA electronic annotation

Genes annotated directly (12):
- gip-2 (Gamma-tubulin interacting protein 2): located in, IEA
- pak-1 (Serine/threonine-protein kinase pak-1): located in, IDA PMID:21368832
- pix-1 (SH3 domain-containing protein): located in, IDA PMID:21368832
- mua-6 (Intermediate filament protein ifa-2): located in, IDA (part of obsolete body hypodermis) PMID:14597206; IEA
- pat-12 (Protein pat-12): located in, IDA PMID:21130760; IEA
- tbg-1 (Tubulin gamma chain): located in, IEA
- mua-3 (Transmembrane cell adhesion receptor mua-3): located in, IDA PMID:11470828; IEA
- sta-2 (Signal transducer and activator of transcription b): located in, IDA (part of hypodermis) PMID:25692704
- vab-19 (ANK_REP_REGION domain-containing protein): located in, IDA PMID:18833327
- noca-1 (Non-centrosomal microtubule array protein 1): located in, IEA
- git-1 (Arf-GAP domain-containing protein): located in, IDA PMID:21368832
- mup-4 (Transmembrane matrix receptor MUP-4): located in, IDA PMID:11470827; IDA (part of hypodermis) PMID:25692704; IEA

GO term: hemidesmosome
A cell-substrate junction (attachment structure) found in epithelial cells that links intermediate filaments to extracellular matrices via transmembrane complexes. In vertebrates, hemidesmosomes mediate contact between the basal side of epithelial cells and the basal lamina. In C. elegans, hemidesmosomes connect epithelial cells to distinct extracellular matrices on both the apical and basal cell surfaces.
Identifier: GO:0030056
Parent terms: is a cell-substrate junction
